Organism: Homo sapiens
Source: Human Protein Atlas

Genes (24):
- ENSG00000288000
- GXYLT2 (glucoside xylosyltransferase 2)
- L3MBTL1 (L3MBTL histone methyl-lysine binding protein 1)
- FAM222A (family with sequence similarity 222 member A)
- CELF2 (CUGBP Elav-like family member 2)
- LMO4 (LIM domain only 4)
- EFCAB12 (EF-hand calcium binding domain 12)
- USP3 (ubiquitin specific peptidase 3)
- CTTNBP2 (cortactin binding protein 2)
- GFM2 (GTP dependent ribosome recycling factor mitochondrial GFM2)
- CEP112 (centrosomal protein 112)
- PARP8 (poly(ADP-ribose) polymerase family member 8)
- CCDC66 (coiled-coil domain containing 66)
- C9orf72 (C9orf72-SMCR8 complex subunit)
- KIF23 (kinesin family member 23)
- PPAT (phosphoribosyl pyrophosphate amidotransferase)
- RNF41 (ring finger protein 41)
- DVL3 (dishevelled segment polarity protein 3)
- MICAL3 (microtubule associated monooxygenase, calponin and LIM domain containing 3)
- AGAP2 (ArfGAP with GTPase domain, ankyrin repeat and PH domain 2)
- KIF14 (kinesin family member 14)
- RDH8 (retinol dehydrogenase 8)
- IGFN1 (immunoglobulin like and fibronectin type III domain containing 1)
- PDE4C (phosphodiesterase 4C)

Gene class: Midbody ring (subcellular location)
